Endolymphatic Hydrops
Homo sapiens, Harmonizome dataset DisGeNET Gene-Disease Associations

Link: https://www.disgenet.org/browser/0/1/0/C0206586
Set type: disease
Association: gene-disease associations curated from genetic association studies
Measurement: genetic association by data aggregation from genome-wide association and other genetic association studies

Genes (11):
- MLLT3 (MLLT3 super elongation complex subunit)
- MYO7A (myosin VIIA)
- ADD1 (adducin 1)
- PDE4A (phosphodiesterase 4A)
- NT5E (5'-nucleotidase ecto)
- SLC26A4 (solute carrier family 26 member 4)
- PDE5A (phosphodiesterase 5A)
- F11 (coagulation factor XI)
- PTCRA (pre T cell antigen receptor alpha)
- AQP2 (aquaporin 2)
- AVP (arginine vasopressin)
